# increased embryonic epiblast cell apoptosis

Organism: Mus musculus
Source: Mouse Genome Informatics, Mammalian Phenotype annotations of single-gene genotypes

increase in the number of embryonic epiblast cells undergoing programmed cell death

Genes whose perturbation gives this phenotype (11):
- Apex1 (apurinic/apyrimidinic endonuclease 1): Apex1<tm1Djc>/Apex1<tm1Djc> PMID:9806499
- Bmpr1a (bone morphogenetic protein receptor, type 1A): Bmpr1a<tm1Bhr>/Bmpr1a<tm1Bhr> PMID:8543149
- Chd1 (chromodomain helicase DNA binding protein 1): Chd1<tm1b(KOMP)Rsan>/Chd1<tm1b(KOMP)Rsan> PMID:25480920
- Dido1 (death inducer-obliterator 1): Dido1<tm2Cmar>/Dido1<tm2Cmar> PMID:21660050
- Exosc1 (exosome component 1): Exosc1<em1(IMPC)J>/Exosc1<em1(IMPC)J> PMID:37940010
- Fktn (fukutin): Fktn<tm1Ttd>/Fktn<tm1Ttd> PMID:15837576
- Gata6 (GATA binding protein 6): Gata6<tm1Msp>/Gata6<tm1Msp> PMID:9832509
- Htt (huntingtin): Htt<tm1Szi>/Htt<tm1Szi> PMID:7550343
- Rad51 (RAD51 recombinase): Rad51<tm1Hst>/Rad51<tm1Hst> PMID:8943369
- Tpt1 (tumor protein, translationally-controlled 1): Tpt1<tm1.1Yen>/Tpt1<tm1.1Yen> PMID:17475776
- Wee1 (WEE 1 homolog 1 (S. pombe)): Wee1<tm1.1Cxd>/Wee1<tm1.1Cxd> PMID:16810330

Identifier: MP:0011191
Parent terms: is a abnormal embryonic epiblast morphology; is a increased embryonic tissue cell apoptosis
